Organism: Rattus norvegicus
Source: miEAA, GO Annotations indirect mature

microRNAs (2):
rno-miR-320-3p rno-miR-378a-3p

microRNA set: positive regulation of osteoblast proliferation (GO:0033690)
